# ZNF195 (zinc finger protein 195)

Organism: Homo sapiens
Source: ChEA3 tissue library, pancreas
Content: genes co-expressed with the factor in samples of this tissue

Co-expressed genes (300):
ZNF850, TMEM41B, FANK1, RP11-501C14.7, CCDC150, FAAP24, TRIM59, NOL9, CYB5R2, ZNF546, SYCP2, THEM4, ZNF724, ZNF669, ZNF761, CRIPTOP7, RBM34, FBXO22, S100PBP, AGMAT, NR2C1, ZNHIT6, DZIP1L, ACOT12, MED17,
HAUS2, VN1R96P, RP11-147I3.1, ASCC1, FBXO27, C1orf52, SRSF10, CEP83, ZNF677, CENPVL1, RP11-141O19.1, ELMOD1, ZNF644, NRIP3, PSMC4, ZNF215, ELOVL2, TIAM2, EIF3K, SNF8, SLC10A4, ESYT3, MID1, PCNPP1, HHIPL2,
NIT2, ZNF738, SKA1, CLTA, FBL, POLR2D, TCAM1P, EIF4A2P2, ZNF587B, ECD, ZNF780B, RP11-568K15.2, PAF1, RPGRIP1L, MAPDA, ZNF552, ZNF829, AS3MT, ZBTB24, UBE2S, EDRF1, THOC1, CTB-14A14.2, DNAJC9, LLPH,
ZNF682, ATP8B3, BNIP3P17, CARD18, IFT81, CABYR, UBE2G1, MCOLN2, BHLHA9, BNIP3P27, PRKAA2, CENPVL3, OTUB2, HERC4, AIRIM, TTPA, ZNF587, PSMD10P2, CCNJ, MIMS1, GATA5, NEU4, TIMM50, CGAS, ZNF878,
HMGB3, MT1L, RP11-126O22.1, TP53TG3B, CENPL, UBXN2A, HELLS, NEK5, KNOP1, GDF5, CENATAC, DENND10, ZC3H12B, CHEK1, H2BC16P, TRIM6, ZNF674, RPA4, DDX39BP2, QTRT2, CEP76, RP11-564D11.3, SGO2, PARD6G, ZNF567,
MAPKAPK5, RRM2, RP11-696L21.2, RBM4B, RPS16, MYOZ3, KRR1, ARHGEF39, WDR76, RP11-125H8.1, RPF1, DCUN1D2, COMMD4, SIRAL1, TRNAU1AP, HOXC13, IPO5P1, NXPH2, IZUMO2, ZNF20, ZNF813, HSPBAP1, CENPV, PUS1, CEND1,
AP006285.1, AP006285.2, TERF1, IGLJCOR18, DFFB, NCBP3, ZC3H8, EXD1, ZNF605, ZNF85, DCAF13, CIP2A, FOXO1B, MPV17L, SLC35G1, ZNF527, NPIPB7, ZNF281, NUP107, GJC1, ENO3, SETD4, WEE1, CEP20, HOXC12,
ZFP82, HMX3, ZRANB3, RRP15, HUS1, KCTD4, HMX2, RGS20, PHF14, RP11-320L11.2, DRAP1, BARX1, XPNPEP3, MED29, KIAA1549, INTS8, MTFMT, DPY19L2P1, LRRC49, RPP30, NUDT13, LDHAL6A, ZNF716, TEX10, NUP43,
CHORDC1, MBD4, ACP7, CSPP1, RP11-266I3.1, SHBG, MED15P5, MMS22L, PCGF6, SUPV3L1, C10orf90, AFG2A, BBIP1, HOXC10, AOX2P, ABCC6, PRDM15, RP11-561N12.6, ZNF326, GNG5, WDR73, HYLS1, GEN1, RP11-570L14.1, EIF3J,
ADNP2, CBX3, LDHBP1, GLRX3, RP11-43F13.1, KRT32, CEP55, GTF2H2, ANKRD18A, CTD-2542C24.2, OIP5, CEP57L1, MEIOB, ZNF726, ZNF713, SLC60A2, CBX1, FBXO17, RCN2, CCT6A, NVL, AKT2, RPF2, POPDC1, RBM24,
SNX18P3, MKRN3, RP11-416K24.1, ASB18, ZFP42, APOC1P1, ERVK3-1, ANKRD18B, IZUMO1, VAX1, SYT2, SUPT5H, PNPT1, DDIAS, TMEM278, RP5-1198O20.5, CSRP2, CHRNA10, LDHB, BCCIP, OR4A14P, DPY19L3, BTG4, NTSR2, CCP110,
RP11-44D5.1, ASGR1, ASNSP3, CCDC137, RBFA, CFAP206, CAPN12, PCLAF, CCAR1, SAMD15, NDUFB4P11, RBBP4, NOP58, CTD-2651B20.5, ZCCHC8, MCM8, PSTK, MYADML2, NASP, MOSPD1, MT1A, PARGP1, TCP1, FZD9, GPR82
